ring dermoid of cornea
Homo sapiens, GenCC gene-disease validity submissions

Identifier: MONDO:0008387

Genes (1):
- PITX2 (paired like homeodomain 2): limited (unknown, Labcorp Genetics (formerly Invitae)) PMID:15591271; supportive (autosomal dominant, Orphanet) PMID:15591271; strong (autosomal dominant, G2P) PMID:15591271 PMID:22224469
